Alfalfa mosaic virus (strain 425 / isolate Leiden): curated Gene Ontology annotations
Source: UniProt-GOA
Evidence codes: IPI physical interaction

protein binding (molecular function, GO:0005515)
- ORF3b (Capsid protein): enables, IPI with UniProtKB:Q9SL49 PMID:28923956
